GO term: protein phosphorylation
Species: Arabidopsis thaliana
Database: Gene Ontology annotations
Description: The process of introducing a phosphate group on to a protein.
Identifier: GO:0006468
Synonyms: protein amino acid phosphorylation
Parent terms: is a phosphorylation; is a protein modification process
Child terms with annotated genes: peptidyl-serine phosphorylation (5); protein autophosphorylation (117)
Aspect: biological process
Evidence codes: IDA direct assay; IGI genetic interaction; IMP mutant phenotype; IPI physical interaction; ISS sequence or structural similarity; TAS traceable author statement

Genes annotated directly (77):
- AGC2-1 (AGC (cAMP-dependent, cGMP-dependent and protein kinase C) kinase family protein): acts upstream of or within, IDA PMID:21276203
- AT1G11330 (S-locus lectin protein kinase family protein): acts upstream of or within, IDA PMID:30659683
- AT1G51850 (Leucine-rich repeat protein kinase family protein): acts upstream of or within, IDA PMID:32327536
- AT1G79620 (Leucine-rich repeat protein kinase family protein): acts upstream of or within, IDA PMID:29678858
- AT2G24360 (Protein kinase superfamily protein): acts upstream of or within, IDA PMID:16429265; IDA PMID:29348626
- AT2G25760 (Protein kinase family protein): acts upstream of or within, IDA PMID:29505832; IGI with AT3G03940, AT3G13670 PMID:29505832; IGI with AT3G13670, AT5G18190 PMID:29505832
- AT3G03940 (Protein kinase family protein): acts upstream of or within, IGI with AT2G25760, AT3G13670 PMID:29505832; IGI with AT2G25760, AT5G18190 PMID:29505832; IPI with PYL1 PMID:29505832
- AT3G17410 (Protein kinase superfamily protein): acts upstream of or within, IMP PMID:29928509
- AT3G23750 (Leucine-rich repeat protein kinase family protein): acts upstream of or within, IDA PMID:32015349
- AT3G24715 (kinase superfamily with octicosapeptide/Phox/Bem1p domain-containing protein): acts upstream of or within, IMP PMID:27641502
- AT3G45430 (Concanavalin A-like lectin protein kinase family protein): acts upstream of or within, IDA PMID:32345768
- AT4G11570 (Haloacid dehalogenase-like hydrolase (HAD) superfamily protein): acts upstream of or within, IDA PMID:27490826
- AT4G28650 (Leucine-rich repeat transmembrane protein kinase family protein): acts upstream of or within, IDA PMID:26863186
- AT5G18190 (Protein kinase family protein): acts upstream of or within, IDA PMID:29505832; IGI with AT2G25760, AT3G03940 PMID:29505832; IGI with AT2G25760, AT3G13670 PMID:29505832; IPI with PYL1 PMID:29505832
- AT5G35580 (Protein kinase superfamily protein): involved in, IDA PMID:26432875
- AT5G65600 (Concanavalin A-like lectin protein kinase family protein): acts upstream of or within, IDA PMID:32977056
- ATPI4K ALPHA (Phosphatidylinositol 3- and 4-kinase family protein): acts upstream of or within, IDA PMID:9712908
- ATPK7 (Protein kinase superfamily protein): involved in, TAS PMID:23709629
- BIK1 (botrytis-induced kinase1): acts upstream of or within, IDA PMID:32846426
- BIN2 (Protein kinase superfamily protein): acts upstream of or within, IPI with BZR1 PMID:12114546; IDA PMID:24771765
- CAK1AT (CDK-activating kinase 1AT): acts upstream of or within, IDA PMID:9560221
- CDC25 (Rhodanese/Cell cycle control phosphatase superfamily protein): acts upstream of or within, IDA PMID:15336525
- CDL1 (Protein kinase superfamily protein): involved in, IDA PMID:21855796
- CDPK2 (calcium-dependent protein kinase 2): acts upstream of or within, IDA PMID:8078458
- CERK1 (chitin elicitor receptor kinase 1): acts upstream of or within, IDA PMID:25036661
- CIPK8 (CBL-interacting protein kinase 8): acts upstream of or within, TAS PMID:12029080
- CKA2 (casein kinase II, alpha chain 2): acts upstream of or within, IDA PMID:30597831
- CKB1 (casein kinase II beta chain 1): acts upstream of or within, IDA PMID:7696877
- CPK1 (calcium dependent protein kinase 1): acts upstream of or within, IDA PMID:11513879; IDA PMID:32111670
- CPK28 (calcium-dependent protein kinase 28): acts upstream of or within, IDA PMID:29358080
- CRK2 (cysteine-rich RLK (RECEPTOR-like protein kinase) 2): involved in, IDA PMID:31118265
- D6PK (D6 protein kinase): acts upstream of or within, IDA PMID:19168677
- D6PKL1 (D6 protein kinase like 1): involved in, TAS PMID:23709629
- D6PKL2 (D6 protein kinase like 2): involved in, TAS PMID:23709629
- GHR1 (Leucine-rich receptor-like protein kinase family protein): acts upstream of or within, IDA PMID:22730405
- GRIK1 (geminivirus rep interacting kinase 1): acts upstream of or within, IDA PMID:17237223; IDA PMID:19339507 | involved in, IDA PMID:20164192
- GRIK2 (geminivirus rep interacting kinase 2): acts upstream of or within, IDA PMID:17237223; IDA PMID:19339507
- GSK1 (GSK3/SHAGGY-like protein kinase 1): acts upstream of or within, IDA PMID:17873094
- HT1 (Protein kinase superfamily protein): acts upstream of or within, IDA PMID:25599916
- KIN11 (SNF1 kinase homolog 11): acts upstream of or within, IDA PMID:10220464
- MAPKKK13 (mitogen-activated protein kinase kinase kinase 13): acts upstream of or within, IDA PMID:32265268
- MAPKKK16 (mitogen-activated protein kinase kinase kinase 16): acts upstream of or within, IDA PMID:28292003
- MAPKKK20 (mitogen-activated protein kinase kinase kinase 20): acts upstream of or within, IMP PMID:21969089; IDA PMID:28848569
- MPK2 (mitogen-activated protein kinase homolog 2): acts upstream of or within, IDA PMID:32265268; IDA PMID:8130795
- MPK3 (mitogen-activated protein kinase 3): acts upstream of or within, IDA PMID:29056553
- MPK4 (MAP kinase 4): involved in, IDA PMID:19616764; IDA (has input MAPKKK9) PMID:22643122
- MPK6 (MAP kinase 6): acts upstream of or within, IDA PMID:29056553
- NEK5 (Serine/Threonine kinase catalytic domain protein): involved in, IDA PMID:21605211
- PK1 (protein-serine kinase 1): acts upstream of or within, IDA PMID:9528776
- PPCK2 (phosphoenolpyruvate carboxylase kinase 2): involved in, IDA
- RIN4 (RPM1 interacting protein 4): acts upstream of or within, IDA PMID:11955429
- RIPK (Protein kinase superfamily protein): involved in, IDA PMID:21320696
- RK1 (receptor kinase 1): acts upstream of or within, IDA PMID:18552232
- RK2 (receptor kinase 2): acts upstream of or within, IDA PMID:18552232
- RLK4 (receptor-like protein kinase 4): acts upstream of or within, ISS PMID:8220453
- S6K2 (serine/threonine protein kinase 2): acts upstream of or within, IDA PMID:9528776
- SERK1 (somatic embryogenesis receptor-like kinase 1): acts upstream of or within, IDA PMID:15592873
- SERK4 (somatic embryogenesis receptor-like kinase 4): acts upstream of or within, ISS PMID:11706164
- SERK5 (somatic embryogenesis receptor-like kinase 5): acts upstream of or within, ISS PMID:11706164
- SIK1 (Protein kinase superfamily protein): involved in, IDA PMID:30212650
- SIP4 (SOS3-interacting protein 4): acts upstream of or within, IDA PMID:17483306
- SKdZeta (SHAGGY-related protein kinase dZeta): acts upstream of or within, IDA PMID:17873094
- SNRK2.1 (SNF1-related protein kinase 2.1): acts upstream of or within, TAS PMID:8393717
- SRPK4 (ser/arg-rich protein kinase 4): acts upstream of or within, IDA PMID:16807317
- STY46 (ACT-like protein tyrosine kinase family protein): acts upstream of or within, IDA PMID:30042778
- TOPP4 (type one serine/threonine protein phosphatase 4): acts upstream of or within, IPI with PIL6 PMID:26704640
- WNK1 (with no lysine (K) kinase 1): acts upstream of or within, IDA PMID:12091722
- WNK2 (with no lysine (K) kinase 2): acts upstream of or within, TAS PMID:12506983
- WNK3 (with no lysine (K) kinase 3): acts upstream of or within, TAS PMID:12506983
- WNK4 (with no lysine (K) kinase 4): acts upstream of or within, TAS PMID:12506983
- WNK5 (with no lysine (K) kinase 5): acts upstream of or within, TAS PMID:12506983
- WNK6 (with no lysine (K) kinase 6): acts upstream of or within, TAS PMID:12506983
- WNK7 (Protein kinase superfamily protein): acts upstream of or within, TAS PMID:12506983
- WNK8 (with no lysine (K) kinase 8): acts upstream of or within, TAS PMID:12506983; IDA PMID:16427632
- WNK9 (Protein kinase superfamily protein): acts upstream of or within, TAS PMID:12506983
- WOL (CHASE domain containing histidine kinase protein): acts upstream of or within, IGI with SGD:S000001409 PMID:16753566
- YAK1 (YAK1-like protein 1): acts upstream of or within, IMP PMID:26452715

Further genes annotated to more specific terms (100):
HAE, AT3G59110, AT5G25440, ZIGA4, AT5G09890, AT3G17850, ALE2, AT2G40120, THE1, PWD, AT1G67580, AT1G16670, PHOT2, PI4K GAMMA 4, SK13, AT3G20200, PSEUDOSRKA, AT1G03920, AT5G65530, MKK9, AT1G56720, FER, ARR4, CDKB1;1, EMB1290,
MEKK1, MAPKKK14, AT4G13000, HLECRK, CTR1, AT3G23310, ATSK12, AT1G11440, SK32, AT4G10010, AT4G13160, CSK, GCN2, MPK17, NP3, CRK1, AT2G43850, PBS1, CLV1, CDPK1, AT3G45410, AT5G38210, PERK5, AT1G01540, CKL6,
AT5G49760, CRY1, WAKL2, CDKB2;2, EDR1, SD1-13, PIRL3, MAPKKK5, CRK3, PDK, FC2, AT5G18910, SD2-5, CDPK6, MAPKKK6, AME3, AT4G05150, EMS1, PPK1, CKI1, AT3G61160, AT1G68330, CPK13, MAPKKK18, NP1,
CPK17, MPK12, PERK1, AT4G03260, AT5G24430, MEE62, OST1, PDK1, SNF4, AT4G16970, ckl4, PI4K GAMMA 7, PHOT1, AT3G13690, CPK6, AT4G02630, UCN, LRR XI-23, MAPKKK7, AT2G01210, IRE1A, AT2G31800, AT5G60280, PEPKR1, SD1-29
